Relations of Homo sapiens CCL16 in curated interaction databases, through Pathway Commons

CCL16 interacts with CCL5 (IntAct/BioGRID) [PMID 28381538]; CCR1 (DIP/HPRD) [PMID 10910894, 11470772]; CCR2 (DIP/HPRD) [PMID 11470772]; CCR5 (HPRD) [PMID 11470772]; CCR8 (DIP/HPRD) [PMID 10910894]; CXCR5 (DIP) [PMID 11470772]; GPD1L (BioGRID) [PMID 33961781]; HNF4A (BIND) [PMID 14988562]; HRH4 (HPRD) [PMID 15265943]; MKNK1 (BioGRID) [PMID 33961781]; TRIM68 (BioGRID) [PMID 33961781]; TUBB8 (BioGRID) [PMID 33961781]; UBQLN2 (IntAct/BioGRID) [PMID 32296183]; USP48 (BioGRID) [PMID 33961781]; USP9Y (BioGRID) [PMID 33961781].